# positive regulation of cell-matrix adhesion

Organism: Bos taurus
Source: Gene Ontology annotations
Aspect: biological process
Evidence codes: IDA direct assay; IEA electronic annotation; ISS sequence or structural similarity

Any process that activates or increases the rate or extent of cell adhesion to an extracellular matrix.

Genes annotated directly (3):
- CIB1 (calcium and integrin binding 1): involved in, ISS
- FUT1 (fucosyltransferase 1): involved in, ISS
- SFRP1 (secreted frizzled related protein 1): involved in, IDA PMID:18156211

Genes annotated directly: involved in, IEA (8):
UTRN, PTK2B, FERMT1, JUP, GSK3B, PLEKHA2, SKAP1, PTPRJ

Further genes annotated to more specific terms (19):
ABL1, ANKRD28, COL16A1, EFEMP2, HRG, ITGB1BP1, KDR, MYOC, NRP1, PLPP3, PPM1F, RAC1, RIN2, ROCK1, S100A10, TEK, THY1, VEGFA, WNT4

Identifier: GO:0001954
Synonyms: up regulation of cell-matrix adhesion; up-regulation of cell-matrix adhesion; upregulation of cell-matrix adhesion
Parent terms: is a regulation of cell-matrix adhesion; is a positive regulation of cell-substrate adhesion
Regulates: positively regulates cell-matrix adhesion
Child terms with annotated genes: positive regulation of focal adhesion assembly (18); positive regulation of endothelial cell-matrix adhesion (3); positive regulation of smooth muscle cell-matrix adhesion (1)
